GO term: filamentous growth of a population of unicellular organisms in response to pH
Species: Candida tropicalis MYA-3404
Database: Gene Ontology annotations
Description: The process in which a group of unicellular organisms grow in a threadlike, filamentous shape in response to a pH stimulus. pH is a measure of the acidity or basicity of an aqueous solution.
Identifier: GO:0036177
Parent terms: is a response to pH; is a filamentous growth of a population of unicellular organisms
Child terms with annotated genes: filamentous growth of a population of unicellular organisms in response to neutral pH (58)
Aspect: biological process
Evidence codes: IEA electronic annotation

Genes annotated directly: acts upstream of or within, IEA (19):
RIM8, RIM9, CRK1, VPS22, MDS3, RIM20, KEM1, HDA1, DFG16, VPS23, VPS28, SUV3, TCC1, VPS20, SNF7, NDT80, NUP85, RIM101, VPS36

Further genes annotated to more specific terms (50):
SSK1, ASC1, SUR7, MSS11, CPH2, KRE5, GDA1, CAS4, NOT4, HGT12, RCK2, PGA59, CTRG_01728, SOG2, BMH1, PMT6, HGC1, INP51, CWT1, SNF2, GPA2, KIC1, RIM21, CCN1, HYM1,
TOP2, SIT4, CTRG_05694, GCN4, MP65, ASH1, SWI1, OLE1, CBK1, MOB2, PTC8, RBR1, MNN2, YAK1, PSD1, CTN3, SSU81, CSH3, UME6, PMT4, SSY1, SRR1, SRV2, PMT2, SFL2
